# pomiferin

Organism: Homo sapiens
Source: DSigDB
Evidence: PubChem bioassay activity

Targets (12):
- GMNN (geminin DNA replication inhibitor): Potency 9.2 uM
- ALOX15 (arachidonate 15-lipoxygenase): Potency 3.9811 uM
- IDH1 (isocitrate dehydrogenase (NADP(+)) 1): Potency 44.6684 uM; Potency 52.1194 uM
- CYP2C19 (cytochrome P450 family 2 subfamily C member 19): Potency 1.9953 uM
- SMAD3 (SMAD family member 3): Potency 10.0 uM
- IL1B (interleukin 1 beta)
- CYP2C9 (cytochrome P450 family 2 subfamily C member 9): Potency 3.1623 uM
- PTGER2 (prostaglandin E receptor 2)
- HSP90AA1 (heat shock protein 90 alpha family class A member 1): AC50_uM 13.34 uM
- TDP1 (tyrosyl-DNA phosphodiesterase 1): Potency 0.5805 uM; Potency 0.7308 uM; Potency 1.2995 uM; Potency 1.4581 uM
- ADAM17 (ADAM metallopeptidase domain 17)
- MAPT (microtubule associated protein tau): Potency 25.1189 uM
